diabetic cataract
Xenopus tropicalis, Alliance of Genome Resources disease annotations

A cataract that is characterized by loss of lens transparency secondary to hyperglycemia related to diabetes mellitus.

Identifier: DOID:13328
Parent terms: is a cataract; is a Diabetes Complications
Evidence codes: IEA electronic annotation

Associated genes (1):
- gsr (glutathione reductase): marker via orthology, IEA based on GSR (Hsa)
